Coronavirus infectious disease
Homo sapiens, Rat Genome Database disease ontology annotations

A viral infectious disease that has material basis in Coronavirus.

Identifier: DOID:0080599
Synonyms: Coronavirus infection; Coronavirus Infections
Parent terms: is a Coronaviridae Infections
Child terms with annotated genes: COVID-19 (1283); Middle East respiratory syndrome (19); multisystem inflammatory syndrome in children (16); long COVID (2); severe acute respiratory syndrome (91); Transmissible Gastroenteritis, of Swine (1)
Further genes annotated only to more specific terms: 1325
Evidence codes: EXP inferred from experiment; IAGP association of genotype and phenotype; IMP mutant phenotype; ISO sequence orthology; ISS sequence or structural similarity

Genes annotated directly (26):
- ACE (angiotensin I converting enzyme): IMP PMID:17108019
- ACE2 (angiotensin converting enzyme 2): EXP from CTD PMID:14647384
- CCL2 (C-C motif chemokine ligand 2): EXP from CTD PMID:20484496
- CCL3 (C-C motif chemokine ligand 3): ISO PMID:19906920
- CCR5 (C-C motif chemokine receptor 5): ISO PMID:11543653; ISO PMID:19906920; ISS from MouseDO
- CD209 (CD209 molecule): IMP PMID:20864747
- CTSL (cathepsin L): EXP from CTD PMID:16081529
- CXCL1 (C-X-C motif chemokine ligand 1): ISO PMID:17804032
- CXCL10 (C-X-C motif chemokine ligand 10): ISO PMID:19626487; ISO PMID:19906920
- CXCL2 (C-X-C motif chemokine ligand 2): ISO PMID:17804032
- CXCL3 (C-X-C motif chemokine ligand 3): ISO PMID:17804032
- DPP4 (dipeptidyl peptidase 4): EXP from CTD PMID:30626688
- IFNB1 (interferon beta 1): EXP from CTD PMID:24323636
- IFNG (interferon gamma): ISO PMID:19906920
- IL10 (interleukin 10): ISO PMID:28493345
- IL2 (interleukin 2): ISO PMID:19906920
- IL5 (interleukin 5): ISO PMID:19906920
- IL6 (interleukin 6): ISO PMID:19906920
- MAPK1 (mitogen-activated protein kinase 1): EXP from CTD PMID:20484496
- MAPK3 (mitogen-activated protein kinase 3): EXP from CTD PMID:20484496
- MBL2 (mannose binding lectin 2): IAGP PMID:15838797
- PI4KB (phosphatidylinositol 4-kinase beta): EXP from CTD PMID:22253445
- SFTPD (surfactant protein D): ISO PMID:19741068
- TMPRSS11D (transmembrane serine protease 11D): EXP from CTD PMID:24227843
- TMPRSS2 (transmembrane serine protease 2): EXP from CTD PMID:24027332
- TNF (tumor necrosis factor): ISO PMID:19906920

Genes annotated directly: ISS from MouseDO (8):
CCR1, CCR2, EGFR, MUC4, MYD88, PPP1R14C, SERPINE1, TICAM2
